acetylcholine receptor binding (GO:0033130)
Homo sapiens, miEAA, GO Annotations indirect mature

microRNAs (45):
- hsa-miR-4441
- hsa-miR-3188
- hsa-miR-10a-5p
- hsa-miR-185-5p
- hsa-miR-4524b-3p
- hsa-miR-4668-5p
- hsa-miR-1321
- hsa-miR-548h-3p
- hsa-miR-8056
- hsa-miR-375-3p
- hsa-miR-5739
- hsa-miR-548as-3p
- hsa-miR-4487
- hsa-miR-548bb-3p
- hsa-miR-548ac
- hsa-miR-4756-5p
- hsa-miR-25-5p
- hsa-miR-7114-5p
- hsa-miR-4752
- hsa-miR-4320
- hsa-miR-574-5p
- hsa-miR-335-5p
- hsa-miR-4270
- hsa-miR-196a-5p
- hsa-miR-6867-5p
- hsa-miR-4739
- hsa-miR-4524a-3p
- hsa-miR-16-5p
- hsa-miR-498-5p
- hsa-miR-3691-5p
- hsa-miR-548z
- hsa-miR-3613-3p
- hsa-miR-376b-5p
- hsa-miR-302a-5p
- hsa-miR-6754-5p
- hsa-miR-548d-3p
- hsa-miR-744-5p
- hsa-miR-4644
- hsa-miR-449b-3p
- hsa-miR-616-5p
- hsa-miR-1537-5p
- hsa-miR-4306
- hsa-miR-4730
- hsa-miR-376c-5p
- hsa-miR-6818-5p
